Multiple endocrine neoplasia type 2B
Homo sapiens, Enrichr library Jensen DISEASES

Set type: genes associated with a disease
Resource: http://diseases.jensenlab.org/

Genes (14):
CALCA, EDNRB, GDNF, GFRA1, HNRNPA3, MEN1, NCK1, RET, SHC1, YPEL1, ZNF22, ZNF25, ZNF33A, ZNF33B
